Organism: Xenopus tropicalis
Source: Gene Ontology annotations
Aspect: molecular function
Evidence codes: IBA biological aspect of ancestor

Genes annotated directly (1):
- aplp1 (amyloid beta precursor like protein 1): enables, IBA

GO term: alpha-2C adrenergic receptor binding
Binding to an alpha-2C adrenergic receptor.
Identifier: GO:0031696
Parent terms: is a adrenergic receptor binding
